Set: DNA replication
Species: Caenorhabditis elegans
Database: WormEnrichr library KEGG 2019
Set type: genes taking part in a curated pathway

Genes (35):
pri-1, crn-1, R04F11.3, lig-1, div-1, dna-2, rpa-2, T24C4.5, F21D5.6, mcm-4, rpa-1, rfc-4, pole-3, rnh-2, mcm-5, pold-1, rpa-4, pole-2, mcm-2, rfc-3, pold-2, pola-1, pole-1, ZK1127.13, pole-4,
mcm-3, mcm-7, rfc-2, rfc-1, rnh-1.0, pcn-1, pri-2, F44B9.8, rnh-1.3, mcm-6
